microRNA set: negative regulation of mitochondrial fission (GO:0090258)
Species: Mus musculus
Database: miEAA, GO Annotations indirect mature

microRNAs (23):
- mmu-miR-363-5p
- mmu-miR-185-5p
- mmu-miR-136-5p
- mmu-miR-146a-5p
- mmu-miR-290a-5p
- mmu-miR-27a-3p
- mmu-miR-27b-3p
- mmu-miR-7b-5p
- mmu-miR-466o-3p
- mmu-miR-706
- mmu-miR-132-3p
- mmu-miR-10b-5p
- mmu-miR-3473a
- mmu-miR-421-5p
- mmu-miR-150-5p
- mmu-miR-696
- mmu-miR-292a-5p
- mmu-miR-466f-3p
- mmu-miR-10a-5p
- mmu-miR-339-5p
- mmu-miR-9-5p
- mmu-miR-466m-3p
- mmu-miR-882
